Organism: Homo sapiens
Source: Harmonizome dataset JASPAR Predicted Human Transcription Factor Targets 2025
Set type: transcription factor
Association: target gene-transcription factor associations predicted using known transcription factor binding site motifs
Measurement: association by computational motif search

Genes (1817):
H4C15, H3C7, SLC39A13-AS1, H2AC11, RBM3, ZNF547, AKAP17A, GYG2, CHGA, KRTAP5-11, UGT2B28, CLEC1B, SMR3B, KRTAP2-2, TMPRSS4, PCDHA1, STOML3, NCKAP1L, KRTAP4-11, H2BC4, ASB15, EMC10, OPN1MW3, OR56A5, PDCD1LG2,
SPATA31H1, RNF7, LELP1, KRTAP4-5, TRMT9B, CSF2RA, OCIAD1, CABP5, OR2T5, SCYGR3, SPAM1, PCDHA6, OR2M7, OR1D5, OR6T1, ZC2HC1A, MX1, VCL, ETDC, SOFU1, DMBT1, FAM81B, GTPBP6, TUSC3, KRT25,
CXCL10, KRTAP4-8, SLC38A1, TMEM17, MUC21, OR5L1, CDH19, EXOSC8, DLC1, CCL8, TMEM247, MAGEB5, GLT6D1, ACTR1B, SLC9A1, VASP, CLEC2D, ZNF713, GPR85, SOAT2, SSU72L2, CSP2, MRPL55, GPATCH2L, TTYH1,
TUNAR, IRF2-DT, GPR42, COPS5, ERP27, KRTAP2-3, MTMR9, CPA5, TG, FAM24B, BCCIP, SYNGAP1, OR6K3, SEC61A1, UMPS, CFTR, MPZ, SPACA7, IFNA6, CEACAM18, MIURF, RGPD1, COQ8A, POPDC2, TEX13D,
OR2T6, RNF148, GALP, CGB2, IL17F, MMP13, KTN1, OR2C3, PCSK9, CETP, PTGFR, OR5B17, PURB, TAS2R19, OR1M1, CCR3, SOSTDC1, EI24, CFAP144, TRIM29, EIF3I, ZNF24, HRH4, AGAP6, FEZ2,
OARD1, OR4C12, TTC39C, DDX42, LRRC53, SCIMP, ZNF383, ZNF585B, RPA3, STK4, TMPRSS11E, DIDO1, STAP1, AP1AR, TNFRSF11B, KRT17, PMEL, TRIM49D2, PPEF2, CHCHD2, SLC22A7, CYP3A5, RBPJ, PRR20E, MYH15,
CLEC4M, STARD5, OR11H4, LIPJ, KRTAP22-1, KRTAP5-10, OR5AN1, ADGRL3, ZNF660, CWC27, DEFA4, VXN, RNF138, CLCA4, EGFL6, CSRP3, OR51B2, TAS2R8, SSBP1, ITGA10, CCDC172, GIMAP1, GIMAP1-GIMAP5, ZNF587, TAS2R16,
TRIM51G, GBP7, RFPL4AL1, SPINT4, UGT2B11, CDKN1B, UBE2E3, CD200R1L, API5, OR14A2, RFPL4B, OR10H4, LYG1, RNF133, OR5T1, SLC15A5, GPAM, OR1L4, CCDC54, SULT4A1, GARIN5A, ABCC2, MYZAP, TSLP, SPATA2,
ACTBL2, TBC1D25, LPAR6, STMN4, ZC2HC1B, DUSP16, MAGEB6B, CDH15, STX12, CAPN11, SLC28A1, NFILZ, CYLC2, SYNGR1, ROPN1B, FHL5, TPSB2, GPR3, IQCF5, IL22RA2, CLDN14, ESYT2, PRRG4, SMIM29, NLRP4,
TAS2R38, C3AR1, SEC24C, SPAG4, PRR5L, CCN4, HINT3, ADCK5, NPRL2, FAM170A, ASDURF, DCUN1D1, SSU72L1, SSU72L4, WBP2NL, PPIAL4G, PPIAL4H, MCM10, TLK1, HEPHL1, KCTD18, UGT2B15, CST9, RAD23A, TDRD5,
ORMDL3, PDK2, OR10H3, PCDHB1, TTBK1, CCM2, OR5D14, SIRT4, OR4E1, KRTAP4-2, PPP2R3B, CYP2A13, WASHC2A, WASHC2C, AMOTL1, FCMR, MGAM, SARAF, KRTAP6-3, NT5C1B-RDH14, PATE2, SELENOP, TBC1D3G, DUT-AS1, ZNF317,
SEC14L2, BSND, COLEC10, NOL4, ZNF367, ITPRIPL1, CT83, TAF11L14, SPTBN5, CDADC1, KLC3, H3C13, GARIN1B, ACD, FUT5, PRSS23, OR5AK2, SLC5A9, SCYGR2, SERPINC1, CEP70, RTL1, XAGE1A, GAPDHS, RNF103-CHMP3,
TXNDC8, KIR3DL3, MAP4K2, ALG9, SLC38A3, PRPF38B, SLAMF9, WDR13, BBC3, MED30, C1QTNF2, PGBD4, MOGAT3, ARSH, FAM24A, TBATA, OR8I2, OR13C5, OR13C2, SPDYE8, SLMAP, COLQ, SERPINB11, PMPCB, XPOT,
EMC7, VKORC1, LRRC31, PLPPR4, OR2H1, OR11A1, TCEAL7, CACNA1F, AMPD2, PRIM2, KRT32, EID3, OR8B3, MCCC1, CHRFAM7A, COX7B2, SLC51B, CHRNB3, PLG, F12, TOM1L1, ICOS, GOLGA6D, GOLGA6B, DNASE2B,
OR2J1, FKBPL, ACTL7A, TUBB2A, LGALS16, TM2D1, YIPF6, SFTPB, NUP35, OR9H1, KRTAP5-7, CAPZA3, PLCZ1, EHBP1, TSHB, ADRA1B, EXOSC3, ETV2, KRT33B, INTS8, ACOT4, NAPSA, NBR1, C4BPA, LAMA4,
CSRNP3, BPNT1, NIPSNAP3A, IL26, RGS7BP, VSTM1, PRAMEF11, UBXN10, OR10K1, CHPT1, KIFAP3, GCSAML, TMPRSS15, TOMM40, UBAP1L, BPY2B, BPY2, ZNF354A, H1-7, GZMB, INTS7, DTL, OR52R1, NEO1, AOC2,
DRD3, OSTN, COL4A2, OR51V1, MMP8, OR5D13, ZNF514, SPATA7, OR2S2, H2AP, REXO2, CDY1, CLEC4E, TRHDE, ZFC3H1, OR5AP2, CFAP107, POLR1B, DOK1, SMCP, FUT3, ASCC1, FRMD4A, SMCO3, TREM1,
AARS2, IL36R, ITIH2, COPS3, ITGB5, GIT2, SCHIP1, ARL17B, STEAP1B, OR2J2, CCR8, DEPDC5, GLYAT, H2BC12, TRIM58, OR9Q1, TEX14, IGBP1C, BNIP3L, C1QB, FCRL1, PNN, SCAMP4, NUP155, ADAMTS13,
OR10J5, TSTD1, ISLR, SSU72L5, FCGR2C, FBF1, PLXNA1, OR2D2, TMSB15C, OR6C3, ZPLD1, GOLGA6L4, GET1, OR56B1, PTPRU, OTUD6A, RANBP17, YIPF1, TCEAL6, ADAM20, UNC45B, SIAE, TAS2R31, TCP11X2, SLC26A7,
SLC25A15, SEMG2, HSD17B11, SPDYE3, KLKB1, CTTN, ZNF84, POC1B-GALNT4, AKAP4, CLCA1, PLAAT4, PARP4, ANKRD20A1, OR4K5, ADAMDEC1, SPATA46, SPANXA2, KRTAP19-3, OR10A4, KCNF1, PCDHB2, GPR32, LRRC19, TRIM59, XIRP2,
OR6S1, GRHL3, SPMIP2, TRIM49B, TRIM49C, VRK2, PLAC8L1, RBBP6, CCDC91, HOXB5, SIRT1, NR5A2, RGS18, OR10V1, RNASE6, WDR70, KRT20, FKBP3, AGXT2, PCDHA13, ATAD5, PHEX, MAPK1IP1L, OR8D1, PGAP1,
IL20RB, GALNT12, PLD4, TGM3, DHRS9, OR4E2, ANKRD42-DT, ATP5PB, GOLGA8T, GOLGA8Q, GOLGA8N, GOLGA8H, GOLGA8J, A4GNT, GPHRA, SPINK5, RFPL4A, GBP2, OR51B4, RESF1, HSD11B1, PFKM, AGGF1, KRTAP12-3, EIF3F,
CYP2A6, NXPE2, TAAR6, PLGLB2, OLR1, CFAP77, UTS2, PCDHA11, DEFB110, HYAL4, SH3YL1, OR8K1, MDFIC, CYB5B, KLF18, PLA2G3, LIAS, RPL9, ATXN7L2, KLHL41, RPL4, DDI2, CTSL, DEFA1B, DEFA1,
ZKSCAN2, MPP7, CD207, IL1RAP, MRPL54, FEN1, OR51A4, GSTA5, FCRLB, DPEP1, SLC9A4, SLCO1B3, CD163L1, FOXI1, ANGPTL3, OR13C9, IFNA14, IFI16, OR5P3, CAPZA1, NDST1, IFNA2, OR52E4, SOAT1, DUSP8,
CCT8L2, ADNP2, HECA, DXO, ELOVL5, ITFG2, NLRP1, ATP6V0A1, FAM187B, UQCC2, IL32, PARP2, NCBP1, TSTD2, PIGA, TEDDM1, TIPRL, ZC3H4, LSMEM1, EBF4, RAB43, MARVELD1, NLRP8, UGGT2, ATP9B,
ABCE1, ZNF185, RPLP0, LRRC8C-DT, NRG1, TLR4, ARG2, MT1A, AASDH, ZNF138, NIPSNAP3B, PLEKHM2, RNF44, IGF1, HSFY1, STEEP1, GJB4, GTF2H2C, PTRH2, TYRO3, GTF3C1, BPIFA3, SLC35C1, RALGAPA1, TEX50,
CDC42EP1, CDRT4, CCER2, CLSTN1, YME1L1, CLIC4, GCDH, ARGFX, OTUD7A, GIMAP5, ATF7IP2, MICAL3, CMTR1, PKN1, SLC7A6, BBS7, THSD4, GYPE, DTNA, NMBR, VTA1, MFAP3L, PLVAP, LRRC74A, ANGEL1,
ACVRL1, NOL12, SPATA24, HAUS5, WDR24, ZBED3, DDX18, AHCYL1, SNRPE, BSN, SLC9A7, TAS2R9, SPNS1, SLC46A1, PLA2G4B, FAXC, ZFHX3, ADH7, HFE, KCNK18, KRTAP22-2, TPK1, UFC1, OR7G3, CST9L,
UBE2H, KRT16, APEX1, LTN1, IGFBP2, TSSK2, RPP14, HTD2, ARTN, NEDD1, CHEK2, TSSK1B, ITGA6, MTRF1L, CBLL1, AKAP12, APBB3, SLC35A4, ZFP42, LCE7A, ALS2, RAB3GAP1, ACR, NPPC, SNAPC5,
SRRM5, SPCS1, NDRG4, ZC3HAV1, SOX4, COLGALT1, DCAF15, SPACA4, OR1A1, RPS6KL1, PTGES3L-AARSD1, PTGES3L, RUNDC1, HJV, RHAG, KLF9, NLRP11, CTAGE8, TAS2R42, CCDC200, KRTAP21-2, THOC1, PCDHA7, NF1, BBOX1,
LRRC72, ABCF3, ZNF683, CLCA2, OR13A1, PSMD2, LPO, DEFB128, SARM1, HLA-A, FAM216B, TIPE2, PCNP, LRRN4CL, TTC1, DCTN2, SIRPG, HOOK3, TEX53, ITPKC, ECM2, CD69, BEST1, SDC2, FETUB,
CYP2D7, INSIG1, NEK9, CD7, CNOT6, CATSPERT, VPS72, TSPAN32, KRTAP21-3, SDAD1, SERPINA2, BDKRB1, CHCHD5, TBC1D3I, PPIAL4E, PPIAL4D, ZNF501, MTHFSD, FBXO40, PLCXD2, KLK10, UBA5, POLR2M, NFKBIZ, EYA1,
DDX51, NOC4L, MYOF, MC2R, PVRIG, HTR3D, PAGE4, IGFN1, MLST8, PCDHA5, PCDHA8, SLITRK6, MRGPRX2, IFT57, DNAJB5, DRC11L, CATIP, OR1L3, FAM174A, GTF2IRD2B, DDX60, RBMS2, AGAP2, DENND1C, CD200,
VIT, FSBP, PPM1B, ACTG1, PRDX4, SNRNP40, ATP10B, TEKT5, HOXC10, HTR3E, TTC24, HTR7, ARL4D, CSNK1G2, HNRNPCL4, FICD, KIRREL2, SLC44A5, KIF16B, RIPPLY1, OR2I1, LY6G6F, NCOR1, RPL26L1, TBX10,
ITIH4, ODF1, IFITM2, SLC17A2, SLC25A52, SLC16A4, PGAM4, MAGEA3, MRPS17, LRTM3, OR10G8, SLC16A12, RHEBL1, RASL10B, NUP133, SCGB1D1, SLC25A35, TAS2R46, NIPAL2, SPATA16, WFDC13, SLC4A2, NPEPPS, TOX4, CCIN,
OR8B2, MAP1S, OR11H7, TMC1, SQOR, RAB2B, OR4D2, FABP3, ZNF582, ZNRF4, WDR91, TMEM39A, FILIP1, BRAF, ARSF, RCN3, CFAP221, ELF5, PATE3, GOLGA7B, NDUFS5, BCS1L, CCT4, DNPEP, MAGEA9,
KIF18A, METTL15, CYCS, ACSM1, ACY3, PTOV1, GABRQ, PHC1, PPP1R15A, KCNV2, CCDC88B, SP8, HTR3B, SLC12A5, HTN3, PANX3, OR5B21, SIDT1, P3H3, VKORC1L1, SBSN, CDC14C, GID8, B9D2, EGLN2,
OR4K14, ACP2, HAPLN1, ICE2, EVPLL, SMAD4, CIPC, HTR3A, NLRP13, AASDHPPT, OR6C75, NFKBIL1, CC2D2B, LMOD2, PI15, PPAN-P2RY11, FMO4, SYCP3, PVALEF, OR10X1, ISL2, PRKACG, BLTP1, SMIM35, RTL6,
SPANXN1, CEACAM1, TSPY10, ZNF184, ZNF512, TBC1D21, GFRA1, PEF1, ANKRD37, RUNX3, ASB16, CIBAR1, ANGPTL1, OR4N4, SNAP47, SPANXB1, NUP205, FCGR2B, POLE4, GDNF, CDY2A, HMGCS2, NPRL3, INTS9, ALKBH7,
CRYGA, TRIM64C, TMEM125, SH2D2A, TMEM260, SERPINA7, SPATA6L, SPATA31A3, PHF24, LOXL2, DEFB103A, ERBIN, NTS, GARIN2, CRIPTO3, FLG2, HMBOX1, GLIPR1, MFAP4, OGFR, AREG, OR7C2, CLN5, CD86, HLA-DQB2,
SPDYE18, CARD6, PLPP7, PP2D1, CSDC2, TMEM272, MCHR1, IFNA13, ABLIM3, GREM2, CASD1, SLC10A6, CDK15, IARS1, RERG, SPAAR, SLAIN2, OR4C13, OR2C1, WNT3, WNT9B, GPR15, RBM18, RRP1B, SLC45A1,
EXOC6, SULT1C4, SLPI, SDHB, RCAN1, MAP3K20, FMNL1, NLRP2B, APLP2, ANKRD22, INSL5, IREB2, ARRDC2, LTB4R2, CRISP2, IL38, RESP18, ZNF630, GHRL, PCED1B, RUFY1, GRXCR1, CASP12, SNORC, CD300LB,
C5AR1, ZSWIM8, SCNN1D, LILRA5, DHCR7, ZNF581, ZNF580, WARS2, ATF5, EEF1A2, FOXN1, SLC22A24, CAPZA2, UBQLN3, TTLL7, SERPINB2, ZPBP, CNDP2, RB1CC1, UBE2S, ATAD3B, TIGD6, CFAP73, AQP12A, ALPK2,
KRTAP9-1, SLC3A2, PDHX, PAFAH2, CHRNB4, VGLL1, TBC1D3K, IL12RB2, PCDHGB4, NPNT, CHAMP1, SENP8, MRPL42, REG4, SUCLG1, PGK1, GSTT4, IFT56, IFNL2, ANXA8L1, WDR64, OR10A6, AKR1C1, DAB2, NR2E3,
LEMD3, KRTAP1-4, FOXR2, NUTM1, NOP10, OR2W3, ATP1A4, SMIM21, ZNF334, MNDA, TEX264, HERC6, ADAT1, NHLH2, TRPM8, RGPD8, FAABTP, ISCU, MOCS2, OR6C70, SLC17A6, GPHB5, TRMT10A, MTTP, USP30,
PPP1R3A, RFX2, TCF7L2, PLEKHO1, TRPC1, PLS3, OR2T4, GJD3, GIPC3, TAS2R43, MIA3, SCTR, PRAMEF6, EDA, ANK2, FAM186A, PRAMEF4, CEP350, PNMA8C, REDIC1, LGALS12, POC1B, MTMR1, OR2A4, DNAJC6,
ANKRD36, CREB3L2, AKR1D1, CA5A, PPP1CB, CPLX4, GIMAP8, HBS1L, NAP1L5, ADGRG7, GARIN5B, PDZD9, FBN2, BCR, MCM7, GUCA1ANB-GUCA1A, FURIN, CDK14, SPSB2, PCDHGB1, TTC13, ARV1, C1QTNF1, PROC, DRAXIN,
TPRX2, COL10A1, GNG10, ZNF365, PHGDH, ADGRB1, CEP85L, GYPC, LYST, BTBD1, OR51F1, IFI44L, TRIM23, CKLF, TK2, TLR7, FSTL5, SHBG, TUBAL3, KRTAP29-1, DYM, KRT222, LCK, ZNF208, TRUB1,
CDK3, PCDHA3, SLC25A36, TMEM92, RBM11, TNFRSF13B, RBM23, ENDOG, CH25H, PSG8, HOXC4, PRAMEF26, ZNF233, SIGLEC8, NQO2, OR2T35, CDK10, WDR7, SLCO1B1, DPP6, CT45A8, OR9Q2, PRKDC, MCM4, INPP5D,
DEFB1, GALNT18, SYNE2, IAH1, DCLRE1B, SEMA3E, SHQ1, ACSM4, CRX, F11R, SULT1A2, SNX32, IL25, EPHX4, UBALD2, MPZL3, ARHGEF10L, PDIA6, RAD51C, ZNF726, TRIM22, VPS11, OR10G7, CANT1, POLG2,
SMIM26, OR2AE1, ZSCAN9, H2AC12, KRTAP19-8, AIG1, RASSF1, MMP12, PROSER3, HSPB6, SUMO4, KRTAP19-1, PPP1R37, OR2A25, SLC2A11, PLA2G4C, B3GNT4, SLC22A10, UBE2D1, SLC10A2, KRTAP1-5, SIGLEC7, MXRA8, EQTN, ERVFRD-1,
ZNF112, GJD4, OR52N5, IPO7, SLC4A4, TLR3, SULT1E1, KRT31, SGCD, LONP2, FBXO34, CSNK1E, GJC3, RPL7A, MED22, COL28A1, FAM209B, OR9A4, BRCA1, PRR23D2, CADPS, SH2B2, SART3, HBG1, NSG1,
WSB1, ASGR2, CIB3, DQX1, LTBP4, TECPR2, CINP, KRTAP4-12, SLC5A4, CELF3, PLEK, ETNK1, CEBPZ, NDUFAF7, GPR33, SPMIP11, SMOX, FRMPD4, PDXK, SLC6A13, EHF, TNNC1, GALNT11, GLRB, PDE4C,
AGA-DT, SLC4A5, GOLGA8F, KLHL6, ALPK3, TCP11, PPP1R9B, SLC22A2, PRR13, RD3L, PROCR, JADE2, STATH, PKD1L3, SNTN, TUBGCP4, WWTR1, PVALB, DNAH8, LRRK2, VN1R4, TAF5, OR51T1, LIPK, PRSS35,
TRIM26, TMPRSS11B, BTNL2, OR2M5, ARCN1, OR5AR1, PCSK1, CHMP4B, EFCAB6, CENPK, PPWD1, RPS7, OR2T7, TBCA, LRRC37A2, LY9, TAAR5, NKTR, H2BN1, TMEM178A, SLC7A8, HMOX2, UBE2T, SLC5A2, GOLGA6L25,
GPR171, ARHGEF7, INPP1, HSD3B1, OR4C5, TMEM244, TRMU, UGT2B4, KIR2DL4, KRTAP1-1, OR4C16, BCHE, OR2L13, SDCBP2, R3HCC1L, ZDBF2, ZNF234, PCDHGA12, EIF4H, UROS, HEATR6, WBP1L, LANCL2, LRRC37A3, UGT1A8,
ST18, ZDHHC22, GOLGA1, MYH8, NCKAP5L, CDRT15, SIRAL2, RUNX1, OR5D16, FRS2, KIFC3, ATF4, TARP, SKA3, MRPL57, PLEKHM3, ODAM, SERPINA3, MOCOS, IFNA7, ULBP2, PADI1, GOLGA6L9, OOSP4A, OR11G2,
SLC17A3, SGK3, GALR3, RAD18, SPANXN4, M1AP, DHX40, ATG4D, MGAT5, GPSM3, TMEM62, STX11, CSF2RB, ENTREP1, CKAP4, HCAR1, MAP1B, SAP18, TBC1D15, GALT, ZNF770, UTY, CABLES1, ACHE, OOSP4B,
GMNC, WBP11, VCX2, VCX3A, AMY2B, HEMGN, NOL6, RPL39L, CHRNA6, CMTM8, OR4D5, SNUPN, FABP6, MEP1B, ADAT3, AFF1, KBTBD2, OR1A2, ZNF33B, PIGS, FREY1, KIR3DL1, CD1C, PCDHGA5, KRTAP19-6,
PILRA, PJA1, NAGK, PTPRC, RBL1, H2BC13, AGR3, WDR74, NPIPB12, EHHADH, MRTFB, OR2AK2, H2BK1, OR51I2, DESI2, CHRNB1, NAA11, GIMAP7, KDM6A, GORASP2, CCND3, FCRLA, ZNF2, CABCOCO1, MAEA,
KIR3DL2, TTLL10, ZC3H11C, ZC3H14, DEFB134, LBP, OR2A42, OR2H2, CSK, MTFR1, KCTD4, NPIPA2, NEFL, CAND1, SEPSECS, OR6Q1, IL7R, CDX1, DCK, TRNAU1AP, ASXL1, CLIC2, OR5T3, C1QL2, SYT9,
ESM1, SYT12, KRT40, SRPX2, FANCL, HTRA3, DNAJC12, MLLT10, CFAP157, FAM110A, ARMCX1, TRIM2, PORCN, OR6C65, TCF21, ZC3H11B, DIO2, PLB1, TMED3, CDC42SE2, GNPDA1, LTBP1, MAP2K7, DEFB112, LMOD1,
HIVEP2, PFDN4, DDX5, OR8U3, MEIOB, DCAF8L2, CNIH2, KCNIP3, HECTD2, RER1, RGS21, MYPN, OR13C4, DEFB109B, EPHB3, SLF2, OR2A14, LMOD3, HSD17B12, OR5A2, MGST1, CPE, BTNL8, RNF19A, FSHB,
MORC1, FAR1, KRTAP9-9, LRRC66, PEX7, OR1J4, KLB, OR51B6, CELA2B, CD1E, ACSS3, TAS2R39, GC, CIROP, HMGXB3, DISC1, MYL1, PCDHB15, HSFX4, OR52I1, SLC38A4, ZNF554, NPIPB8, TXNRD3, ASB5,
GRID2, HABP2, LPIN3, MSR1, DIMT1, IPO11, GET3, CMTR2, MPEG1, DEFB103B, TARM1, CTSK, RETN, NOP14, SEM1, MYH16, EIF2S3B, GPR141, REG1A, APPL2, FAIM, ITPRIPL2, ZNF358, PCDHGA10, PRPF38A,
KRT10, OR13C3, IRAG2, FUT9, CCR5AS, OR51M1, KCNJ13, ZNF510, TNP1, SEC23B, OR4C3, C1QTNF3, AADACL2, FPR3, HYLS1, RFTN2, TOE1, SMCO2, TCHHL1, RABGGTB, DBR1, F2RL2, RGS5, GABRA1, MXD1,
NFIA, GJA1, GRAMD2B, PLAC9, NUDT19, MFSD8, DUXA, KHDC1L, OR4F29, OR4F16, SCPPPQ1, PKD1L2, DEFB114, P4HA2, NPPA, PCDHB13, IL15, SNRPN, WDPCP, DPM1, THY1, OR51Q1, PECR, PCBP2, CHMP6,
OR4C46, NLGN4Y, OR56A4, FARSB, CELF5, TEX36, VEPH1, CSPG5, FBXO9, BTNL3, MAPK6, GPR88, DENND3, ACOT1, OR2T8, SCYGR7, PRRC2C, CYP19A1, MIPEP, OR51A2, MTPN, MAGEA11, RPUSD2, CIMAP1A, ZNF678,
ITFG1, MAP4K5, AP1M1, HLA-B, CARD18, OR7A17, LGALS14, ZNF22, MRPL37, ZBTB10, LRRC69, OR10K2, GPRC5A, SPRR2G, CYP8B1, IFNA16, PLEKHO2, MAN2A2, IGSF9, NPIPB11, LSG1, WASF2, DEFA3, OR10G9, ERMN,
DISP1, CSNK2A3, SCN8A, PPP4R3C, IFNA5, OR4C6, NIPAL4, C1S, OR2T34, ULBP1, ZNF366, CCDC141, HEPN1, PMCH, CENPS-CORT, ZBTB21, TEAD1, PFKFB2, VAMP7, ARSI, RHOQ, SLC41A3, TNFRSF19, CCL4, NRXN1,
ZNG1B, HPCAL1, JUN, ISG15, SFTPA2, DDX10, STK38L, CFAP44, ABI2, ZNF451, SLC35D4, FGF7, IGFL1, HSD3B7, CLK4, NME1-NME2, AVEN, FAM151A, FGF12, MTURN, DEFB119, SMIM31, SCN3B, TGIF2LY, TGIF2LX,
PPP1R2C, FKBP2, CD37, TSPAN6, ZBTB37, ZZEF1, P2RX7, CAVIN2, OR5D3, GSTA1, FAHD2B, TMEM39B, FGL2, FCN1, SNPH, CLSTN2, RFX1, MOGAT1, SNCAIP, SPINT2, NACA2, OGT, TSLIG3A, TMEM71, BMP10,
SLC19A1, SEPTIN7, AGMO, TRIM49, ATG5, NUP42, ADGRG3, ASB8, YTHDC2, ATP6V1C2, RBM42, BRCA2, ZAR1L, CAMK2B, SPMIP3, SERPINE1, ANAPC10

Gene set: ATF2
activating transcription factor 2. This gene encodes a transcription factor that is a member of the leucine zipper family of DNA binding proteins. The encoded protein has been identified as a moonlighting protein based on its ability to perform mechanistically distinct functions This protein binds to the cAMP-responsive element (CRE), an octameric palindrome. It forms a homodimer or a heterodimer with c-Jun and stimulates CRE-dependent transcription. This protein is also a histone acetyltransferase (HAT) that specifically acetylates histones H2B and H4 in vitro; thus it may represent a class of sequence-specific factors that activate transcription by direct effects on chromatin components. The encoded protein may also be involved in cell's DNA damage response independent of its role in transcriptional regulation. Several alternatively spliced transcript variants have been found for this gene [provided by RefSeq, Jan 2014] (NCBI Entrez Gene Database, 1386)
Link: https://ncbi.nlm.nih.gov/gene/2668
